# MP_ABNORMAL_RESPIRATORY_MUCOSA_GOBLET_CELL_MORPHOLOGY

Organism: Mus musculus
Source: MSigDB 2026.2.Mm, Mammalian Phenotype Ontology

any structural anomaly of the cells of the respiratory epithelial lining that produce and secrete mucins

Members (19):
Lpo, Cxcr2, 9030622O22Rik, Foxp3, Fpr2, Serpinb3a, Tacr1, Cftr, Cish, Spdef, Hoxa5, Il4ra, Cd163, Foxa2, Relb, Clca1, Il33, Gmnc, C3ar1

Exact source: MP:0002281
